GFI1B (growth factor independent 1B transcriptional repressor)
Homo sapiens, ChEA3 tissue library, lymphatic

Content: genes co-expressed with the factor in samples of this tissue

Co-expressed genes (300):
PCYT1B MAP1LC3C PTPRN CHURC1-FNTB TTYH1 SCG5 EFHB SYT5 ACOXL RPS16 TNNT2 RP11-730G20.2 RP11-497J7.2 RP5-874C20.8 INMT-MINDY4 TH EPO SPMIP6 DEFB124 MYL2 RASGEF1C PABPN1L AMPD1 GFAP CTD-2369P2.10
SPIN2A ILDR1 RP11-146E13.5 RP11-296A16.1 GLYATL2 IGHV5-51 ASIP IGLV8-61 S100A6 FRMPD4 CNGB1 PGC TRAV16 RP11-578F21.6 PFN4 EIF1 ARPC4-TTLL3 ZNF833P TNNI1 TMEM59 DOC2A LA16C-60H5.7 SLN S100A9 AQP11
UNC45B RXFP1 RASL10B FGF16 XPNPEP2 FAIM2 RPL28 RP1-130H16.18 NHEJ1 SYN1 MKX ADGRB3 RP11-762I7.5 LRRC23 PRPH WASHC3 FXYD6-FXYD2 NOP10 CD81 MYL4 PSME1 VASP MISO1 AC008074.1 TRIM63
KLHL30 CFAP46 COL28A1 TRAF3IP2 UQCR10 GRIP1 AC007192.4 MCF2 CORO2B MYF6 PPP1R3F ZNF143 TMCO6 EBF3 LXN TEX264 RP11-286N22.8 HFM1 ATOX1 LGALS12 RNF130 IRX6 DALRD3 SLC6A9 LIX1L
LYG1 TREM2 COX7A2 LRRC24 BEGAIN AUP1 ZFP91-CNTF C3 KCNK2 MIER1 C7 ZFP37 TRAV8-2 KCNQ4 PMF1-BGLAP ACTN2 RP3-369A17.6 HPGDS ILKAP TFAP2E TRNAU1AP ATP5MF-PTCD1 FCN3 AC002985.3 RNF25
PRKN CACNA1G LRRC56 OSMR TDRD3 RARRES2 MFGE8 PSD TOR1AIP1 PNPLA4 BST2 TYROBP AIMP1 CECR2 TMIGD3 ANKZF1 MILR1 NRBP1 PTHLH MTIF3 SGSM3 ZSCAN20 SORCS1 ACAP1 DNAAF11
RAP1A TJAP1 RNF167 SLC4A3 ZNF34 ZNF576 SEPTIN3 ARMC9 AMPH CTD-2192J16.17 DDX24 CABYR C11orf52 CIDECP1 NPM2 MOK UBE2M ZNF335 SPAG7 PTPRO SPSB4 GAL3ST1 LOC102724594 GRIK5 PRDX5
ASB9 HS3ST2 DRC10 SLC4A1AP NRAP MAP7D1 SPAG4 THYN1 LENG1 HAUS8 HELQ LA16C-431H6.6 ZNF572 TFAP4 TMEM258 TRDN PPIB NCAPH2 GRIN2C SFTPB SMIM5 CCDC167 PRMT1 STX4 ING4
TDRD7 METTL9 SPA17 TCF23 TNNI2 RP11-793H13.10 OCEL1 CARMIL3 GEM SUPT20H INTS9 NFX1 KATNAL2 OPTN FBXO48 RHOA TUBD1 NEK11 NSMCE2 LPCAT4 TRAPPC1 IL20RA DYRK4 UBE2F NTHL1
SUGP1 TRIM9 NRIP2 DBH STMN2 USP39 ZNF283 NUP88 GOSR2 CAST PTPN23 POP5 EIF2B3 MYBPC2 CACNA1S THOC5 TMEM255A LDB1 NAE1 XIRP2 MUTYH RP11-1012A1.4 BPIFB1 EBF4 PARP6
ZFP82 ZNF136 ADCY2 BCCIP MTMR14 SNRPD2 NMNAT3 HMGN5 ANXA11 C10orf95 FOLR2 PDRG1 INTS10 NUDT6 FKBP7 KRABD3 FUBP1 IFT27 APOBEC3H AGMO SFTPA1 FSAF1 KLHL13 GSTP1 SH3GL1P3
TBC1D7 TNFRSF6B FRRS1 GET3 C1orf50 PGLS TMEM39B PKNOX1 HCN2 PRCC DYM CCDC154 WDR83 MAGOH TCEANC EIF2D FXR2 RAB2A ARPC5L BSPRY NOS2 PTS HEXIM2 NKD2 TMEM219
